# PMC3124653__F6

Organism: Homo sapiens
Source: Harmonizome dataset PFOCR Pathway Figure Associations 2024
Set type: pathway
Association: protein-pathway associations extracted from figures in published literature
Measurement: association by literature curation

Systems pharmacology assessment of the 5-fluorouracil pathway (Pathway Figure Optical Character Recognition, )

Genes (23):
- FPGS (folylpolyglutamate synthase)
- UMPS (uridine monophosphate synthetase)
- DUT (deoxyuridine triphosphatase)
- NFKB1 (nuclear factor kappa B subunit 1)
- TK1 (thymidine kinase 1)
- UNG (uracil DNA glycosylase)
- NME1 (NME/NM23 nucleoside diphosphate kinase 1)
- MTHFR (methylenetetrahydrofolate reductase)
- NME2 (NME/NM23 nucleoside diphosphate kinase 2)
- UPB1 (beta-ureidopropionase 1)
- DHFR (dihydrofolate reductase)
- UCK2 (uridine-cytidine kinase 2)
- UPP1 (uridine phosphorylase 1)
- DTYMK (deoxythymidylate kinase)
- RRM2 (ribonucleotide reductase regulatory subunit M2)
- GGH (gamma-glutamyl hydrolase)
- DPYD (dihydropyrimidine dehydrogenase)
- DPYS (dihydropyrimidinase)
- FASLG (Fas ligand)
- FDXR (ferredoxin reductase)
- TYMS (thymidylate synthetase)
- TP53 (tumor protein p53)
- RRM1 (ribonucleotide reductase catalytic subunit M1)

Study: PMC3124653
Link: https://pfocr.wikipathways.org/figures/PMC3124653__F6.html
